Organism: Arabidopsis thaliana
Source: Gene Ontology annotations
Aspect: biological process
Evidence codes: IEP expression pattern; IMP mutant phenotype

Genes annotated directly (2):
- AT3G16350 (Homeodomain-like superfamily protein): acts upstream of or within, IMP PMID:33048402
- PGM: involved in, IEP PMID:17951451

GO term: response to nitrite
Any process that results in a change in state or activity of a cell or an organism (in terms of movement, secretion, enzyme production, gene expression, etc.) as a result of a nitrite stimulus.
Identifier: GO:0080033
Parent terms: is a response to nitrogen compound; is a response to oxygen-containing compound
